Organism: Homo sapiens
Source: Harmonizome dataset DISEASES Text-mining Gene-Disease Association Evidence Scores
Set type: disease
Association: gene-disease associations from automated text-mining of biomedical literature
Measurement: association by text-mining

Genes (67):
- PBK (PDZ binding kinase)
- FBXO7 (F-box protein 7)
- TNC (tenascin C)
- KERA (keratocan)
- FBN1 (fibrillin 1)
- TGFB2 (transforming growth factor beta 2)
- CTSF (cathepsin F)
- FBLIM1 (filamin binding LIM protein 1)
- FN1 (fibronectin 1)
- DHX9 (DExH-box helicase 9)
- TGFBI (transforming growth factor beta induced)
- POU2F1 (POU class 2 homeobox 1)
- SPATA21 (spermatogenesis associated 21)
- IL1A (interleukin 1 alpha)
- DCN (decorin)
- NID2 (nidogen 2)
- LCN1 (lipocalin 1)
- FBLN2 (fibulin 2)
- PTPRF (protein tyrosine phosphatase receptor type F)
- CORO1A (coronin 1A)
- CSPG5 (chondroitin sulfate proteoglycan 5)
- TJP1 (tight junction protein 1)
- SMC3 (structural maintenance of chromosomes 3)
- HLA-DMA (major histocompatibility complex, class II, DM alpha)
- MIP (major intrinsic protein of lens fiber)
- B2M (beta-2-microglobulin)
- ACOT13 (acyl-CoA thioesterase 13)
- STAP2 (signal transducing adaptor family member 2)
- CHMP2A (charged multivesicular body protein 2A)
- MUC16 (mucin 16, cell surface associated)
- PRB3 (proline rich protein BstNI subfamily 3)
- VSX1 (visual system homeobox 1)
- IFITM2 (interferon induced transmembrane protein 2)
- BMP4 (bone morphogenetic protein 4)
- COL4A1 (collagen type IV alpha 1 chain)
- NOVA2 (NOVA alternative splicing regulator 2)
- DNAH8 (dynein axonemal heavy chain 8)
- AQP5 (aquaporin 5)
- SEBOX (SEBOX homeobox)
- NDUFS3 (NADH:ubiquinone oxidoreductase core subunit S3)
- NID1 (nidogen 1)
- TIMP1 (TIMP metallopeptidase inhibitor 1)
- AQP3 (aquaporin 3 (Gill blood group))
- ITGB1 (integrin subunit beta 1)
- LAMB2 (laminin subunit beta 2)
- GYPE (glycophorin E (MNS blood group))
- DNTT (DNA nucleotidylexotransferase)
- LUM (lumican)
- OR10K2 (olfactory receptor family 10 subfamily K member 2)
- ITGB2 (integrin subunit beta 2)
- BGN (biglycan)
- HLA-C (major histocompatibility complex, class I, C)
- DES (desmin)
- VCAN (versican)
- TGFB3 (transforming growth factor beta 3)
- COX5A (cytochrome c oxidase subunit 5A)
- CD34 (CD34 molecule)
- MMP2 (matrix metallopeptidase 2)
- ENO1 (enolase 1)
- CCR1 (C-C motif chemokine receptor 1)
- CLU (clusterin)
- AQP2 (aquaporin 2)
- ANXA2 (annexin A2)
- HLA-G (major histocompatibility complex, class I, G)
- ABO (ABO, alpha 1-3-N-acetylgalactosaminyltransferase and alpha 1-3-galactosyltransferase)
- MPIG6B (megakaryocyte and platelet inhibitory receptor G6b)
- IL7R (interleukin 7 receptor)

Gene set: bullous keratopathy
